Organism: Homo sapiens
Source: miEAA, NPInter mature

microRNAs (30):
- hsa-miR-106a-3p
- hsa-miR-106b-3p
- hsa-miR-138-2-3p
- hsa-miR-141-3p
- hsa-miR-142-3p
- hsa-miR-152-3p
- hsa-miR-185-3p
- hsa-miR-186-3p
- hsa-miR-19b-1-5p
- hsa-miR-200b-5p
- hsa-miR-200c-3p
- hsa-miR-20b-3p
- hsa-miR-223-3p
- hsa-miR-299-3p
- hsa-miR-3167
- hsa-miR-340-5p
- hsa-miR-374a-3p
- hsa-miR-374b-3p
- hsa-miR-410-3p
- hsa-miR-455-3p
- hsa-miR-4644
- hsa-miR-491-3p
- hsa-miR-519d-3p
- hsa-miR-526b-3p
- hsa-miR-542-3p
- hsa-miR-5590-3p
- hsa-miR-6088
- hsa-miR-613
- hsa-miR-876-5p
- hsa-miR-93-3p

microRNA set: MRPS30
